Organism: Nakaseomyces glabratus CBS 138
Source: Gene Ontology annotations
Aspect: cellular component
Evidence codes: IEA electronic annotation

Genes annotated directly: part of, IEA (4):
CAGL0A03498g, CAGL0F07733g, CAGL0J05500g, CAGL0M01980g

GO term: mismatch repair complex
Any complex formed of proteins that act in mismatch repair.
Identifier: GO:0032300
Parent terms: is a protein-containing complex; part of intracellular anatomical structure
